Organism: Homo sapiens
Source: Harmonizome dataset GO Biological Process Annotations 2023
Set type: biological process
Association: gene-biological process associations from curated gene annotations
Measurement: association by literature curation

Genes (7):
- ACSL3 (acyl-CoA synthetase long chain family member 3)
- CHP1 (calcineurin like EF-hand protein 1)
- FABP3 (fatty acid binding protein 3)
- HTR2A (5-hydroxytryptamine receptor 2A)
- HTR2B (5-hydroxytryptamine receptor 2B)
- HTR2C (5-hydroxytryptamine receptor 2C)
- NR1H4 (nuclear receptor subfamily 1 group H member 4)

Set: positive regulation of phospholipid biosynthetic process
Any process that activates or increases the frequency, rate or extent of the chemical reactions and pathways resulting in the formation of phospholipids. (Gene Ontology, GO_0071073)
Link: http://amigo.geneontology.org/amigo/term/GO_0071073
